microRNA set: Sgo2a
Species: Mus musculus
Database: miEAA, miRTarBase mature

microRNAs (13):
mmu-miR-1192 mmu-miR-122-5p mmu-miR-139-5p mmu-miR-24-3p mmu-miR-3089-5p mmu-miR-3106-5p mmu-miR-3475-3p mmu-miR-3961 mmu-miR-495-3p mmu-miR-5114 mmu-miR-5133 mmu-miR-546 mmu-miR-743b-5p
